Organism: Macaca mulatta
Source: Gene Ontology annotations
Aspect: biological process
Evidence codes: IEA electronic annotation

Genes annotated directly (1):
- CCND2 (cyclin D2): involved in, IEA

GO term: cellular response to cobalt ion
Any process that results in a change in state or activity of a cell (in terms of movement, secretion, enzyme production, gene expression, etc.) as a result of a cobalt ion stimulus.
Identifier: GO:0071279
Parent terms: is a response to cobalt ion; is a cellular response to metal ion
